Organism: Homo sapiens
Source: DisGeNET, all sources
Class: Neoplastic Process

Score 0.1 to 0.3 (3):
- ALK (ALK receptor tyrosine kinase)
- TNFRSF8 (TNF receptor superfamily member 8)
- NPM1 (nucleophosmin 1)

Score below 0.1, mostly text-mined (125):
ACVRL1, STAT3, SLPI, TP53, CDKN1B, CD274, BCL3, IRF4, JUNB, KIT, TNF, ATIC, CDKN2A, CCR3, COL15A1, JAK3, JUN, LGALS1, MCL1, MSN, MYC, NTRK1, CLIP1, TP63, CIB1,
MAGEH1, BATF3, AKT1, ANPEP, BIRC2, BIRC3, FAS, CCND1, BCL2, BRAF, BSG, CALM2, MS4A1, CDK6, CDKN1A, CDKN2B, CEBPB, CLU, CCR8, MAPK14, CSF1R, CTNNB1, DPP4, EGFR, ETFA,
ETS1, EZH2, PTK2B, FOXO3, FLT3, FOS, FOSB, CXCR3, GRB2, IFNG, IGF1, IGH, IL1R1, IL2RA, IL5, IL10, IL17A, INSR, ISG20, JUND, MCC, MUC1, MYH9, NCAM1, NFATC1,
NOS1, NOS2, PAEP, PDCD1, PDGFRA, SERPINA1, PKM, MAPK3, MAPK8, PTBP1, PTPN6, RAG1, RAG2, RPE65, S100A10, CCL5, CCL11, ST6GAL1, SOAT1, STAT1, TIMP1, TPM3, TRAF1, UVRAG, YY1,
COIL, NR0B2, IL18R1, NRP1, CFLAR, BCL10, SOCS3, PDLIM7, BCL2L11, EBI3, TFG, CKAP4, IL22, KRT20, DUSP22, SLC12A9, WDR48, PDLIM2, PDCD1LG2, TCHHL1, RPTN, HRNR, MIR155, MIR135B, LINC01013

Disease: Adult Anaplastic Large Cell Lymphoma
UMLS: C1332182
